# distal portion of axoneme (GO:0120135)

Organism: Homo sapiens
Source: miEAA, GO Annotations indirect mature

microRNAs (58):
- hsa-miR-6765-3p
- hsa-miR-3622b-3p
- hsa-miR-6785-5p
- hsa-miR-450a-1-3p
- hsa-miR-4728-5p
- hsa-let-7i-5p
- hsa-miR-3122
- hsa-miR-3929
- hsa-miR-7160-5p
- hsa-miR-6788-5p
- hsa-miR-6715b-5p
- hsa-miR-4756-3p
- hsa-miR-4478
- hsa-miR-3622a-3p
- hsa-miR-6883-5p
- hsa-miR-665
- hsa-miR-4710
- hsa-miR-6840-3p
- hsa-miR-4458
- hsa-miR-30c-1-3p
- hsa-miR-3913-5p
- hsa-miR-1827
- hsa-miR-4524a-3p
- hsa-miR-4649-3p
- hsa-miR-4468
- hsa-miR-455-3p
- hsa-miR-5007-5p
- hsa-let-7f-5p
- hsa-miR-6499-3p
- hsa-miR-4797-5p
- hsa-miR-6513-5p
- hsa-miR-7106-5p
- hsa-let-7g-5p
- hsa-miR-6831-5p
- hsa-miR-4269
- hsa-miR-5582-5p
- hsa-miR-887-5p
- hsa-let-7e-5p
- hsa-miR-98-5p
- hsa-miR-6086
- hsa-miR-499b-3p
- hsa-miR-377-5p
- hsa-let-7c-5p
- hsa-miR-499a-3p
- hsa-miR-485-5p
- hsa-miR-6516-5p
- hsa-miR-6799-5p
- hsa-miR-4500
- hsa-miR-6884-5p
- hsa-let-7a-5p
- hsa-let-7b-5p
- hsa-miR-129-5p
- hsa-miR-149-3p
- hsa-miR-3927-3p
- hsa-miR-4451
- hsa-miR-7855-5p
- hsa-let-7d-5p
- hsa-miR-30c-2-3p
